# P02755 Methylmalonyl pathway

Organism: Mus musculus
Source: miEAA, miRWalk Pathways mature

microRNAs (1):
- mmu-miR-149-5p
